RPL39P5 (Homo sapiens): relations recorded in curated interaction databases

RPL39P5 interacts with ARAF (IntAct) [PMID 25852190]; AXL (IntAct) [PMID 31980649]; BCAR1 (IntAct) [PMID 28007913]; BMI1 (IntAct) [PMID 34316702]; BUB1B (IntAct) [PMID 25852190]; CAMK2A (IntAct) [PMID 31980649]; CAND1 (IntAct) [PMID 21145461]; DUSP6 (IntAct) [PMID 31980649]; ESR1 (IntAct) [PMID 31527615]; GRB7 (IntAct) [PMID 31980649]; MAPT (IntAct) [PMID 35063084]; PTPN6 (IntAct) [PMID 31980649]; RYBP (IntAct) [PMID 34316702]; SOCS1 (IntAct) [PMID 31980649]; TEX101 (IntAct) [PMID 30097533].